17-alpha-Hydroxylase Deficiency (CYP17)
Rattus norvegicus, PathWhiz, Enrichment Map gene sets

Identifier: PW000542
Note: members projected from human orthologs

Genes (10):
- Hsd3b1 (hydroxy-delta-5-steroid dehydrogenase, 3 beta- and steroid delta-isomerase 1)
- Hsd11b1 (hydroxysteroid 11-beta dehydrogenase 1)
- Cyp21a1 (cytochrome P450, family 21, subfamily a, polypeptide 1)
- Cyp11a1 (cytochrome P450, family 11, subfamily a, polypeptide 1)
- Akr1c1 (aldo-keto reductase family 1, member C1)
- Cyp11b3 (cytochrome P450, family 11, subfamily b, polypeptide 3)
- Akr1d1 (aldo-keto reductase family 1, member D1)
- Cyp11b2 (cytochrome P450, family 11, subfamily b, polypeptide 2)
- Cyp17a1 (cytochrome P450, family 17, subfamily a, polypeptide 1)
- Hsd11b2 (hydroxysteroid 11-beta dehydrogenase 2)
